# Glutathione synthetase deficiency without 5-oxoprolinuria

Organism: Homo sapiens
Source: Orphanet rare diseases and associated genes

Associated genes (1):
- GSS (glutathione synthetase): disease-causing germline mutation(s)

Identifier: ORPHA:289849
Parent terms: is a Glutathione synthetase deficiency
